Disease: progressive myoclonus epilepsy 4
Species: Drosophila melanogaster
Database: Alliance of Genome Resources disease annotations
Description: A progressive myoclonus epilepsy characterized by progressive myoclonic epilepsy often associated with renal failure that has material basis in homozygous or compound heterozygous of mutation in the SCARB2 gene on chromosome 4q21.1.
Identifier: DOID:0111444
Synonyms: action myoclonus-renal failure syndrome; AMRF; EPM4; myoclonus nephropathy syndrome; myoclonus-nephropathy syndromes; progressive myoclonic epilepsy 4
Parent terms: is a autosomal recessive disease; is a kidney failure; is a progressive myoclonus epilepsy
Evidence codes: IEA electronic annotation

Associated genes (2):
- Snmp1 (Sensory neuron membrane protein 1): implicated via orthology, IEA based on SCARB2 (Hsa)
- Snmp2 (Sensory neuron membrane protein 2): implicated via orthology, IEA based on SCARB2 (Hsa)
